NAD-dependent protein lysine deacetylase activity
Dictyostelium discoideum, Gene Ontology annotations

Catalysis of the reaction: N(6)-acetyl-L-lysyl-[protein] + NAD+ + H2O = L-lysyl-[protein] + 2''-O-acetyl-ADP-D-ribose + nicotinamide. This reaction transfers an acetyl group from a protein to NAD, producing nicotinamide.

Identifier: GO:0034979
Synonyms: NAD(+)-dependent protein deacetylase
Parent terms: is a NAD-dependent protein lysine deacylase activity
Child terms with annotated genes: histone deacetylase activity, NAD-dependent (4)
Aspect: molecular function
Evidence codes: IEA electronic annotation

Genes annotated directly: enables, IEA (5):
sir2A, sir2B, sir2E, sir2D, sir2C
